# recombinase activator activity

Organism: Homo sapiens
Source: Gene Ontology annotations
Aspect: molecular function
Evidence codes: IBA biological aspect of ancestor; IDA direct assay

Binds to and increases the activity of a recombinase.

Genes annotated directly (2):
- PSMC3IP (PSMC3 interacting protein): enables, IBA
- RAD51AP1 (RAD51 associated protein 1): enables, IDA (has input RAD51) PMID:17996710

Identifier: GO:0120230
Parent terms: is a enzyme activator activity
